# positive regulation of skeletal muscle acetylcholine-gated channel clustering (GO:1904395)

Organism: Mus musculus
Source: miEAA, GO Annotations indirect mature

microRNAs (13):
- mmu-miR-1195
- mmu-miR-124-3p
- mmu-miR-143-3p
- mmu-miR-26a-5p
- mmu-miR-3089-5p
- mmu-miR-30a-5p
- mmu-miR-30b-5p
- mmu-miR-30c-5p
- mmu-miR-30d-5p
- mmu-miR-30e-5p
- mmu-miR-384-5p
- mmu-miR-546
- mmu-miR-713
